# Acinar cell, Lacrimal gland

Organism: Homo sapiens
Source: CellMarker 2.0
Tissue: Lacrimal gland
Condition: normal

Marker genes (4):
- HTN1 (histatin 1): experiment (PMID 33730555)
- LTF (lactotransferrin): experiment (PMID 33730555)
- PRR27 (proline rich 27): experiment (PMID 33730555)
- SCGB2A1 (secretoglobin family 2A member 1): experiment (PMID 33730555)

Cell Ontology: CL:0000622
Papers: Exploring the human lacrimal gland using organoids and single-cell sequencing. Cell stem cell 2021 (PMID 33730555)
